Structure: dendritic arborizing neuron
Species: Drosophila melanogaster
Database: Alliance of Genome Resources curated wild-type expression
Description: Sensory multidendritic neuron of the PNS with branching dendrites that spread directly below and in close association with the epidermal cell layer.
Identifier: FBbt:00005213
Synonyms: da neuron; da-md neuron; dendritic arborising neuron
Parent terms: is a multidendritic neuron
Child terms with annotated genes: larval thoracic lateral multidendritic neuron ldaA (1); larval multidendritic class I neuron (18); larval multidendritic class II neuron (9); larval multidendritic class III neuron (13); larval multidendritic class IV neuron (34); adult multidendritic class IV neuron (1); larval abdominal dorsal multidendritic neuron dda1 (1)

Genes expressed here (10):
- robo1 (roundabout 1): (larval stage, immunohistochemistry) PMID:18817767; (embryonic stage 17, immunohistochemistry) PMID:18817767
- fs(1)h (female sterile (1) homeotic): (third instar larval stage, immunohistochemistry) PMID:25184680
- heca (headcase): (third instar larval stage L1, immunohistochemistry) PMID:23197702; (wandering third instar larval stage, immunohistochemistry) PMID:23197702; 4 more
- kn (knot): (embryonic stage 16, RNA in situ) PMID:18093520
- ppk (pickpocket): (embryonic stage 17, in situ reporter) PMID:12699617; (late third instar larval stage, in situ reporter) PMID:12699617; 24 more
- nanos (nanos): (third instar larval stage, in situ reporter) PMID:18472422
- dar1 (dendritic arbor reduction 1): (embryonic stage 13, immunohistochemistry) PMID:21368042
- bon (bonus): (third instar larval stage, in situ reporter)
- RluA-1 (RluA pseudouridine synthase 1): (larval stage, in situ reporter) PMID:26322925; (larval stage, in situ reporter) PMID:18093520; 1 more
- path (pathetic): (third instar larval stage, immunohistochemistry) PMID:26063572

Further genes annotated to more specific terms (39):
- ab (abrupt)
- abd-A (abdominal A)
- Abd-B (Abdominal B)
- AdoR (Adenosine receptor)
- brat (brain tumor)
- brm (brahma)
- bun (bunched)
- ct (cut)
- elav (embryonic lethal abnormal vision)
- en (engrailed)
- esn (espinas)
- futsch (futsch)
- GABA-B-R1 (metabotropic GABA-B receptor subtype 1)
- GABA-B-R2 (metabotropic GABA-B receptor subtype 2)
- Gr66a (Gustatory receptor 66a)
- lola (longitudinals lacking)
- mbl (muscleblind)
- Mical (Molecule interacting with CasL)
- nompC (no mechanoreceptor potential C)
- nub (nubbin)
- Piezo (piezo)
- ppk26 (pickpocket 26)
- Ret (Ret oncogene)
- Rh6 (Rhodopsin 6)
- Rtca (RNA 3'-terminal phosphate cyclase)
- shep (alan shepard)
- SK (small conductance calcium-activated potassium channel)
- sli (slit)
- smid (smallminded)
- sn (singed)
- ss (spineless)
- subdued (subdued)
- Ten-m (Tenascin major)
- Tmc (Transmembrane channel-like)
- tor (torso)
- Trim9 (Tripartite motif containing 9)
- TrpA1 (Transient receptor potential cation channel A1)
- tutl (turtle)
- Ubx (Ultrabithorax)
